skeletal muscle organ development
Xenopus laevis, Gene Ontology annotations

The progression of a skeletal muscle organ over time from its initial formation to its mature state. A skeletal muscle organ includes the skeletal muscle tissue and its associated connective tissue.

Identifier: GO:0060538
Parent terms: is a muscle organ development
Child terms with annotated genes: somitomeric trunk muscle development (1); skeletal muscle tissue development (5)
Aspect: biological process
Evidence codes: ISS sequence or structural similarity

Genes annotated directly (2):
- fmr1.S (fragile X messenger ribonucleoprotein 1 S homeolog): acts upstream of or within, ISS
- fmr1.L (fragile X messenger ribonucleoprotein 1 L homeolog): acts upstream of or within, ISS

Further genes annotated to more specific terms (6):
- klhl40.L (kelch like family member 40 L homeolog)
- actn1.S (actinin alpha 1 S homeolog)
- klhl40.S (kelch like family member 40 S homeolog)
- mespa.L (mesoderm posterior homolog A L homeolog)
- tcf21.L (transcription factor 21 L homeolog)
- actn1.L (actinin alpha 1 L homeolog)
